Compound: M4205
Species: Homo sapiens
Database: DGIdb

Targets (4):
- PDGFRB (platelet derived growth factor receptor beta): inhibitor; GuideToPharmacology
- KIT (KIT proto-oncogene, receptor tyrosine kinase): inhibitor; GuideToPharmacology
- PDGFRA (platelet derived growth factor receptor alpha): inhibitor; GuideToPharmacology
- CSF1R (colony stimulating factor 1 receptor): inhibitor; GuideToPharmacology
